# Liver Neoplasms

Organism: Rattus norvegicus
Source: Rat Genome Database disease ontology annotations
Further genes annotated only to more specific terms: 5242
Evidence codes: IAGP association of genotype and phenotype; ISO sequence orthology

Genes annotated directly (150):
- Nudt7 (nudix hydrolase 7): ISO from CTD PMID:25058030
- Srms (src-related kinase lacking C-terminal regulatory tyrosine and N-terminal myristylation sites): ISO from CTD PMID:19233941
- Slc2a1 (solute carrier family 2 member 1): ISO from CTD PMID:26943884
- Ugdh (UDP-glucose 6-dehydrogenase): ISO from CTD PMID:17114358
- Cxcl1 (C-X-C motif chemokine ligand 1): ISO from CTD PMID:33010264
- Xpc (XPC complex subunit, DNA damage recognition and repair factor): ISO from CTD PMID:24084170
- Raf1 (Raf-1 proto-oncogene, serine/threonine kinase): ISO from CTD PMID:19499222
- Top2a (DNA topoisomerase II alpha): ISO from CTD PMID:30132517
- Prkce (protein kinase C, epsilon): ISO from CTD PMID:19233941
- Clstn2 (calsyntenin 2): ISO from CTD PMID:19233941
- Il2 (interleukin 2): ISO from CTD PMID:18298334
- Ahr (aryl hydrocarbon receptor): ISO from CTD PMID:19996281
- Pls1 (plastin 1): ISO from CTD PMID:17114358
- Exosc2 (exosome component 2): ISO from CTD PMID:19233941
- Esm1 (endothelial cell-specific molecule 1): ISO from CTD PMID:28108177
- Nfe2l2 (NFE2 like bZIP transcription factor 2): ISO from CTD PMID:20722399
- Atp7b (ATPase copper transporting beta): ISO from CTD PMID:11509115 | onset, IAGP PMID:11509115
- Acot1 (acyl-CoA thioesterase 1): ISO from CTD PMID:25058030
- Myc (MYC proto-oncogene, bHLH transcription factor): ISO from CTD PMID:11532874
- Mir148a (microRNA 148a): ISO from CTD PMID:32268151
- Apc (APC regulator of WNT signaling pathway): ISO from ClinVar PMID:25741868; ISO from CTD PMID:27064257
- Ccnd1 (cyclin D1): ISO from CTD PMID:27064257
- Dact2 (dishevelled-binding antagonist of beta-catenin 2): ISO from CTD PMID:25058030
- Gnmt (glycine N-methyltransferase): ISO from CTD PMID:21137059
- Flcn (folliculin): ISO from CTD PMID:19233941
- Top1 (DNA topoisomerase I): ISO from CTD PMID:30132517
- Stac3 (SH3 and cysteine rich domain 3): ISO from CTD PMID:28108177
- Pdrg1 (p53 and DNA damage regulated 1): ISO from CTD PMID:19233941
- Ptpro (protein tyrosine phosphatase, receptor type, O): ISO from CTD PMID:19233941
- Gpx1 (glutathione peroxidase 1): treatment, ISO PMID:26147624
- Kras (KRAS proto-oncogene, GTPase): ISO from CTD PMID:10629081
- Chn2 (chimerin 2): ISO from CTD PMID:19233941
- Trmt11 (tRNA methyltransferase 11): ISO from CTD PMID:30705370
- Esr1 (estrogen receptor 1): ISO from CTD PMID:16712894
- Prickle2 (prickle planar cell polarity protein 2): ISO from CTD PMID:19233941
- Zscan22 (zinc finger and SCAN domain containing 22): ISO from CTD PMID:19233941
- Asns (asparagine synthetase (glutamine-hydrolyzing)): ISO from CTD PMID:28108177
- Oat (ornithine aminotransferase): ISO from CTD PMID:28108177
- Cdkn2a (cyclin-dependent kinase inhibitor 2A): ISO from CTD PMID:12378512
- Hsdl2 (hydroxysteroid dehydrogenase like 2): ISO from CTD PMID:25058030
- Gper1 (G protein-coupled estrogen receptor 1): ISO from CTD PMID:30641053
- Pter (phosphotriesterase related): ISO from CTD PMID:25058030
- Fst (follistatin): ISO from CTD PMID:12203361
- Ttll9 (tubulin tyrosine ligase like 9): ISO from CTD PMID:19233941
- Itih1 (inter-alpha trypsin inhibitor, heavy chain 1): ISO from CTD PMID:17114358
- Slc11a2 (solute carrier family 11 member 2): ISO from CTD PMID:19233941
- Cgref1 (cell growth regulator with EF hand domain 1): ISO from CTD PMID:28108177
- Nat2 (N-acetyltransferase 2): ISO from CTD PMID:19666988
- Cdkn1b (cyclin-dependent kinase inhibitor 1B): ISO from CTD PMID:16391232
- Tnk2 (tyrosine kinase, non-receptor, 2): ISO from CTD PMID:19233941
- Anxa4 (annexin A4): ISO from CTD PMID:19233941
- Tox3 (TOX high mobility group box family member 3): ISO from CTD PMID:28108177
- Igf2 (insulin-like growth factor 2): ISO from CTD PMID:12127304
- Cdkn1a (cyclin-dependent kinase inhibitor 1A): ISO from CTD PMID:33010264
- Cidea (cell death-inducing DFFA-like effector a): ISO from CTD PMID:25058030
- Apcs (amyloid P component, serum): ISO from CTD PMID:20195826
- Spata21 (spermatogenesis associated 21): ISO from CTD PMID:19233941
- Six3 (SIX homeobox 3): ISO from CTD PMID:19233941
- Xpa (XPA, DNA damage recognition and repair factor): ISO from CTD PMID:24084170
- Bap1 (BRCA1 associated deubiquitinase 1): ISO from CTD PMID:25231345
- Psma4 (proteasome 20S subunit alpha 4): ISO from CTD PMID:20195826
- Ddx54 (DEAD-box helicase 54): ISO from CTD PMID:19233941
- Tert (telomerase reverse transcriptase): ISO from CTD PMID:27064257
- Anxa2 (annexin A2): ISO from CTD PMID:19233941
- Gstm1 (glutathione S-transferase mu 1): ISO from CTD PMID:21214675
- Scd (stearoyl-CoA desaturase): ISO from CTD PMID:12419843
- Tnfsf10 (TNF superfamily member 10): ISO from CTD PMID:18980244
- Ccr4 (C-C motif chemokine receptor 4): ISO from CTD PMID:19233941
- Cyp2e1 (cytochrome P450, family 2, subfamily e, polypeptide 1): ISO from CTD PMID:17093202
- Nop16 (NOP16 nucleolar protein): ISO from CTD PMID:19233941
- Cdkn2b (cyclin-dependent kinase inhibitor 2B): ISO from CTD PMID:33010264
- Gjb1 (gap junction protein, beta 1): ISO from CTD PMID:2559087
- Dpp10 (dipeptidyl peptidase like 10): ISO from CTD PMID:19233941
- Abtb3 (ankyrin repeat and BTB domain containing 3): ISO from CTD PMID:19233941
- Macrod2 (mono-ADP ribosylhydrolase 2): ISO from CTD PMID:27064257
- Jun (Jun proto-oncogene, AP-1 transcription factor subunit): ISO from CTD PMID:12127263
- Asip (agouti signaling protein): ISO from CTD PMID:15175105
- Stat3 (signal transducer and activator of transcription 3): ISO from CTD PMID:12957465
- Ncor1 (nuclear receptor co-repressor 1): ISO from CTD PMID:27064257
- Ift88 (intraflagellar transport 88): ISO from CTD PMID:9362446
- Tnf (tumor necrosis factor): ISO from CTD PMID:24183702
- Herc3 (HECT and RLD domain containing E3 ubiquitin protein ligase 3): ISO from CTD PMID:19233941
- Efnb2 (ephrin B2): ISO from CTD PMID:19233941
- Tmem132d (transmembrane protein 132D): ISO from CTD PMID:19233941
- Egln3 (egl-9 family hypoxia-inducible factor 3): ISO from CTD PMID:28108177
- Trio (trio Rho guanine nucleotide exchange factor): ISO from CTD PMID:19233941
- Fosb (FosB proto-oncogene, AP-1 transcription factor subunit): ISO from CTD PMID:26411935
- Hras (HRas proto-oncogene, GTPase): ISO from CTD PMID:10874023
- Fhit (fragile histidine triad diadenosine triphosphatase): ISO from CTD PMID:12112319
- Rtp3 (receptor (chemosensory) transporter protein 3): ISO from CTD PMID:17693185
- Mapk14 (mitogen activated protein kinase 14): ISO from CTD PMID:17468757
- Macir (macrophage immunometabolism regulator): ISO from CTD PMID:30705370
- Snhg11 (small nucleolar RNA host gene 11): ISO from CTD PMID:17114358
- Hgf (hepatocyte growth factor): ISO from CTD PMID:8807143
- Ash1l (ASH1 like histone lysine methyltransferase): ISO from CTD PMID:27064257
- Dicer1 (dicer 1 ribonuclease III): ISO from CTD PMID:24478143
- Ifna1 (interferon, alpha 1): ISO from CTD PMID:14633663
- Ctnnb1 (catenin beta 1): ISO from CTD PMID:10467420
- Ccnh (cyclin H): ISO from CTD PMID:30705370
- Yif1a (Yip1 interacting factor homolog A, membrane trafficking protein): ISO from CTD PMID:19233941
- Braf (B-Raf proto-oncogene, serine/threonine kinase): ISO from CTD PMID:17514646
- Ltf (lactotransferrin): ISO from CTD PMID:12079509
- Ndrg1 (N-myc downstream regulated 1): ISO from CTD PMID:15341671
- Wscd1 (WSC domain sialate O sulfotransferase 1): ISO from CTD PMID:19233941
- Tp53 (tumor protein p53): ISO from CTD PMID:12378512
- Cpt1b (carnitine palmitoyltransferase 1B): ISO from CTD PMID:25058030
- Csf3 (colony stimulating factor 3): ISO from CTD PMID:9018096
- Pparg (peroxisome proliferator-activated receptor gamma): ISO from CTD PMID:20143881
- Lingo2 (leucine rich repeat and Ig domain containing 2): ISO from CTD PMID:19233941
- Anxa7 (annexin A7): ISO from CTD PMID:25058030
- Tgfa (transforming growth factor alpha): ISO from CTD PMID:8807143
- Cxcl3 (C-X-C motif chemokine ligand 3): ISO from CTD PMID:33010264
- Grik2 (glutamate ionotropic receptor kainate type subunit 2): ISO from CTD PMID:30705370
- Msh6 (mutS homolog 6): ISO from ClinVar PMID:25741868
- Il12b (interleukin 12B): ISO from CTD PMID:17326190
- Il12a (interleukin 12A): ISO from CTD PMID:17326190
- Gpx3 (glutathione peroxidase 3): ISO from CTD PMID:20195826
- Slc66a3 (solute carrier family 66 member 3): ISO from CTD PMID:25058030
- Mmp14 (matrix metallopeptidase 14): ISO from CTD PMID:33010264
- Hcfc1 (host cell factor C1): ISO from CTD PMID:19255062
- Ttc39a (tetratricopeptide repeat domain 39A): ISO from CTD PMID:17114358
- Atp7b<hts>: onset, IAGP PMID:11509115
- Ccdc134 (coiled-coil domain containing 134): ISO from CTD PMID:19233941
- Tcf4 (transcription factor 4): ISO from CTD PMID:19233941
- Mir29a (microRNA 29a): ISO from CTD PMID:21175813
- Crabp1 (cellular retinoic acid binding protein 1): ISO from CTD PMID:19233941
- Phgdh (phosphoglycerate dehydrogenase): ISO from CTD PMID:28108177
- Krt18 (keratin 18): ISO from CTD PMID:19409407
- Gadl1 (glutamate decarboxylase-like 1): ISO from CTD PMID:19233941
- Krt8 (keratin 8): ISO from CTD PMID:19409407
- Nudcd3 (NudC domain containing 3): ISO from CTD PMID:19233941
- Slc40a1 (solute carrier family 40 member 1): ISO from CTD PMID:21785164
- Nr1h4 (nuclear receptor subfamily 1, group H, member 4): ISO from CTD PMID:23178280
- Adamts17 (ADAM metallopeptidase with thrombospondin type 1 motif, 17): ISO from CTD PMID:19233941
- Nr1i3 (nuclear receptor subfamily 1, group I, member 3): ISO from CTD PMID:19233941
- Hebp2 (heme binding protein 2): ISO from CTD PMID:25058030
- Hmox1 (heme oxygenase 1): ISO from CTD PMID:17002867
- Slc38a9 (solute carrier family 38, member 9): ISO from CTD PMID:19233941
- Gpx2 (glutathione peroxidase 2): ISO from CTD PMID:28108177
- Abcb1b (ATP-binding cassette, sub-family B member 1B): ISO from CTD PMID:27193730
- Snx10 (sorting nexin 10): ISO from CTD PMID:28108177
- Higd2a (HIG1 hypoxia inducible domain family, member 2A): ISO from CTD PMID:19233941
- Ppara (peroxisome proliferator activated receptor alpha): ISO from CTD PMID:20143881
- Large1 (LARGE xylosyl- and glucuronyltransferase 1): ISO from CTD PMID:19233941
- Zdhhc2 (zDHHC palmitoyltransferase 2): ISO from CTD PMID:25058030
- Wdr17 (WD repeat domain 17): ISO from CTD PMID:19233941
- Abl1 (ABL proto-oncogene 1, non-receptor tyrosine kinase): ISO from CTD PMID:19233941
- Csf2 (colony stimulating factor 2): ISO from CTD PMID:17326190
- Myo5b (myosin Vb): ISO from CTD PMID:25058030
- Stat5b (signal transducer and activator of transcription 5B): exacerbates, ISO PMID:24838184

Identifier: DOID:9007188
Synonyms: hepatic neoplasm; hepatic neoplasms; liver neoplasm; neoplasm of liver; neoplasm of the liver
Parent terms: is a liver disease; is a Neoplasms by Site
Child terms with annotated genes: liver cancer (5255); Experimental Liver Neoplasms (164); liver benign neoplasm (37)
